GO0045070 positive regulation of viral genome replication
Mus musculus, miEAA, miRWalk GO mature

microRNAs (1):
mmu-miR-134-5p
